17286852-Table2
Homo sapiens, Harmonizome dataset GeneSigDB Published Gene Signatures

Study: PMID:17286852
Link: http://genesigdb.org/genesigdb/signaturedetail.jsp?signatureId=17286852-Table2
Set type: PubMedID
Association: gene-PubMedID associations by PubMedID of publication reporting gene signature
Measurement: association by data aggregation

Genes (56):
MYH9, SET, CCNG2, SMS, STRADA, IDE, USP24, CPNE3, ID2, TOB1, LMAN1, NAMPT, FNDC3A, PIGA, SLC25A36, PKP2, HNRNPA1, LEFTY1, SLC71A1, BHLHE40, BNIP3L, PIGF, RNF11, TFAP2C, TMEM41B,
GSTM1, BACH1, RRAS, RFFL, ANKRD28, MAP3K1, IGFBP3, IARS2, PAWR, ARL4C, ACYP1, SOX11, PSME4, UBE2E1, LRRC8A, PTP4A2, EPCAM, ANKRD42, ZMYND8, PHF13, KCTD17, CSNK2A1, ANXA11, CAPZA2, HELB,
RPS27, GALNT1, RNF19A, FAM8A1, TBC1D15, NOTCH3
